Organism: Mus musculus
Source: Alliance of Genome Resources disease annotations
Evidence codes: IEA electronic annotation

Associated genes (1):
- Coa7 (cytochrome c oxidase assembly factor 7): implicated via orthology, IEA based on COA7 (Hsa), Coa7 (Dme)

Disease: autosomal recessive spinocerebellar ataxia with axonal neuropathy 3
An autosomal recessive cerebellar ataxia characterized by onset of slowly progressive axonal peripheral neuropathy in the first decade of life, evident in distal muscle weakness and atrophy and distal sensory impairment, followed by cerebellar ataxia and atrophy that has material basis in homozygous or compound heterozygous mutation in the COA7 gene on chromosome 1p32.3.
Identifier: DOID:0070465
Synonyms: COA7-RELATED CONDITION; SCAN3; spinocerebellar ataxia with axonal neuropathy 3; spinocerebellar ataxia with axonal neuropathy type 3
Parent terms: is a Autosomal Recessive Spinocerebellar Ataxia with Axonal Neuropathy
